Organism: Homo sapiens
Source: Harmonizome dataset Pathway Commons Protein-Protein Interactions
Set type: interacting protein
Association: protein-protein associations from low-throughput or high-throughput protein-protein interaction data
Measurement: association by data aggregation

Genes (8):
CYTH1, CYTH2, CYTH3, MAX, MYC, SOCS1, TAF1, UBC

Set: CYTIP
cytohesin 1 interacting protein. The protein encoded by this gene contains 2 leucine zipper domains and a putative C-terminal nuclear targeting signal, but does not have any hydrophobic regions. This protein is expressed weakly in resting NK and T cells. The encoded protein modulates the activation of ARF genes by CYTH1. This protein interacts with CYTH1 and SNX27 proteins and may act to sequester CYTH1 protein in the cytoplasm.[provided by RefSeq, Aug 2008] (NCBI Entrez Gene Database, 9595)
Link: http://www.ncbi.nlm.nih.gov/gene/9595
